# diltiazem

Organism: Mus musculus
Source: DrugCentral

Targets (4):
- Cacna1f (calcium channel, voltage-dependent, alpha 1F subunit): blocker; pIC50 4; ion channel
- Htr3a (5-hydroxytryptamine (serotonin) receptor 3A): blocker; pIC50 5.26; ion channel
- Kcna7 (potassium voltage-gated channel, shaker-related subfamily, member 7): blocker; pIC50 4.2; ion channel
- Kcnc1 (potassium voltage gated channel, Shaw-related subfamily, member 1): blocker; pIC50 4; ion channel
